# Fifth metacarpal with ulnar notch

Organism: Homo sapiens
Source: Human Phenotype Ontology gene annotations

Presence of an angular or V -shaped indentation on the ulnar side of the fifth metacarpal bone (i.e., on the sides towards the fifth finger).

Genes with this phenotype in their diseases (2):
- FBN1 (fibrillin 1): Acromicric dysplasia (ORPHA:969, occasional); Acromicric dysplasia (OMIM:102370)
- LTBP3 (latent transforming growth factor beta binding protein 3): Acromicric dysplasia (ORPHA:969, occasional)

Identifier: HP:0005900
Synonyms: Fifth metacarpal notched on ulnar side
Parent terms: is a Abnormal 5th metacarpal morphology
